Organism: Mus musculus
Source: Gene Ontology annotations
Aspect: biological process
Evidence codes: IBA biological aspect of ancestor; IEA electronic annotation; ISO sequence orthology; ISS sequence or structural similarity

Genes annotated directly (2):
- Slc25a16 (solute carrier family 25 (mitochondrial carrier, Graves disease autoantigen), member 16): involved in, ISS; IBA; IEA; ISO
- Slc25a42 (solute carrier family 25, member 42): involved in, ISS; IEA; ISO

GO term: mitochondrial coenzyme A transmembrane transport
The process in which coenzyme A is transported across a mitochondrial membrane, into or out of the mitochondrion.
Identifier: GO:1990559
Parent terms: is a coenzyme A transmembrane transport
